Organism: Mus musculus
Source: Rat Genome Database disease ontology annotations
Evidence codes: IAGP association of genotype and phenotype; ISO sequence orthology

Genes annotated directly (5):
- Coro1a (coronin, actin binding protein 1A): IAGP from MouseDO
- Il7r (interleukin 7 receptor): ISO from CTD; ISO from OMIM; ISO from ClinVar PMID:15661025
- Jak3 (Janus kinase 3): IAGP from MouseDO
- Ptprc (protein tyrosine phosphatase receptor type C): ISO from ClinVar PMID:10700239; ISO from ClinVar PMID:28492532
- Rag1 (recombination activating 1): ISO from ClinVar PMID:24033266

Disease: severe combined immunodeficiency 104
A severe combined immunodeficiency that is characterized by the onset of recurrent infections in early infancy and that has material basis in homozygous or compound heterozygous mutation in the interleukin-7 receptor gene (IL7R) on chromosome 5p13.
Identifier: DOID:0090014
Synonyms: autosomal recessive T cell-negative, B-cell negative, NK cell-positive SCID; autosomal recessive T cell-negative, B-cell positive, NK cell-positive SCID; IL-7R; IMD104; immunodeficiency 104; interleukin-7 receptor alpha deficiency
Parent terms: is a autosomal recessive disease; is a severe combined immunodeficiency
